Disease: Fanconi anemia complementation group U
Species: Danio rerio
Database: Alliance of Genome Resources disease annotations
Description: A Fanconi anemia that has material basis in homozygous mutation in the XRCC2 gene on chromosome 7q36.
Identifier: DOID:0111085
Synonyms: Fanconi anemia of complementation group U; FANCU
Parent terms: is a autosomal recessive disease; is a Fanconi anemia
Evidence codes: IEA electronic annotation

Associated genes (1):
- xrcc2 (X-ray repair complementing 2): implicated via orthology, IEA based on XRCC2 (Hsa)
